Organism: Homo sapiens
Source: Harmonizome dataset HMDB Metabolites of Enzymes
Set type: metabolite
Association: protein-metabolite associations by manual literature curation
Measurement: association by literature curation

Genes (43):
- CD1A (CD1a molecule)
- PIGQ (phosphatidylinositol glycan anchor biosynthesis class Q)
- PIGA (phosphatidylinositol glycan anchor biosynthesis class A)
- GPAA1 (glycosylphosphatidylinositol anchor attachment 1)
- PIGS (phosphatidylinositol glycan anchor biosynthesis class S)
- CD1B (CD1b molecule)
- PIGG (phosphatidylinositol glycan anchor biosynthesis class G (EMM blood group))
- PIGZ (phosphatidylinositol glycan anchor biosynthesis class Z (Gwada blood group))
- CD1E (CD1e molecule)
- CD1D (CD1d molecule)
- PIGU (phosphatidylinositol glycan anchor biosynthesis class U)
- PIGC (phosphatidylinositol glycan anchor biosynthesis class C)
- PIGL (phosphatidylinositol glycan anchor biosynthesis class L)
- GBGT1 (globoside alpha-1,3-N-acetylgalactosaminyltransferase 1 (FORS blood group))
- PIGO (phosphatidylinositol glycan anchor biosynthesis class O)
- PIGF (phosphatidylinositol glycan anchor biosynthesis class F)
- B3GALT5 (beta-1,3-galactosyltransferase 5)
- PIGP (phosphatidylinositol glycan anchor biosynthesis class P)
- PLEKHA8P1 (pleckstrin homology domain containing A8 pseudogene 1)
- PLEKHA8 (pleckstrin homology domain containing A8)
- B3GNT5 (UDP-GlcNAc:betaGal beta-1,3-N-acetylglucosaminyltransferase 5)
- GBA2 (glucosylceramidase beta 2)
- NEU3 (neuraminidase 3)
- PIGW (phosphatidylinositol glycan anchor biosynthesis class W)
- PIGM (phosphatidylinositol glycan anchor biosynthesis class M)
- GLTP (glycolipid transfer protein)
- GLTPD2 (glycolipid transfer protein domain containing 2)
- PIGT (phosphatidylinositol glycan anchor biosynthesis class T)
- PIGX (phosphatidylinositol glycan anchor biosynthesis class X)
- PIGV (phosphatidylinositol glycan anchor biosynthesis class V)
- PIGY (phosphatidylinositol glycan anchor biosynthesis class Y)
- PIGB (phosphatidylinositol glycan anchor biosynthesis class B)
- GM2A (ganglioside GM2 activator)
- CPTP (ceramide-1-phosphate transfer protein)
- ST8SIA1 (ST8 alpha-N-acetyl-neuraminide alpha-2,8-sialyltransferase 1)
- ST3GAL5 (ST3 beta-galactoside alpha-2,3-sialyltransferase 5)
- PIGK (phosphatidylinositol glycan anchor biosynthesis class K)
- NPC2 (NPC intracellular cholesterol transporter 2)
- CD1C (CD1c molecule)
- PIGH (phosphatidylinositol glycan anchor biosynthesis class H)
- PIGN (phosphatidylinositol glycan anchor biosynthesis class N)
- B3GALT4 (beta-1,3-galactosyltransferase 4)
- LBP (lipopolysaccharide binding protein)

Gene list: Ganglioside GM1 (d18:0/25:0)
Link: http://www.hmdb.ca/metabolites/HMDB11887
